GO term: positive regulation of smooth muscle cell proliferation
Species: Rattus norvegicus
Database: Gene Ontology annotations
Description: Any process that activates or increases the rate or extent of smooth muscle cell proliferation.
Identifier: GO:0048661
Synonyms: positive regulation of SMC proliferation; up regulation of smooth muscle cell proliferation; up-regulation of smooth muscle cell proliferation; upregulation of smooth muscle cell proliferation
Parent terms: is a positive regulation of cell population proliferation; is a regulation of smooth muscle cell proliferation
Regulates: positively regulates smooth muscle cell proliferation
Child terms with annotated genes: positive regulation of vascular associated smooth muscle cell proliferation (64)
Aspect: biological process
Evidence codes: IDA direct assay; IEA electronic annotation; IGI genetic interaction; IMP mutant phenotype; ISO sequence orthology; ISS sequence or structural similarity

Genes annotated directly (62):
- Abcc4 (ATP binding cassette subfamily C member 4): involved in, IMP PMID:18636120
- Ager (advanced glycosylation end product-specific receptor): involved in, IMP PMID:16368901
- Aif1 (allograft inflammatory factor 1): involved in, IMP PMID:18779232; ISS; ISO
- Akr1b1 (aldo-keto reductase family 1 member B1): involved in, IMP PMID:16648138
- Alox12 (arachidonate 12-lipoxygenase, 12S type): involved in, IMP PMID:16199435
- C3ar1 (complement C3a receptor 1): involved in, IMP PMID:22089112
- Ccn4 (cellular communication network factor 4): involved in, IMP PMID:23807044
- Cx3cl1 (C-X3-C motif chemokine ligand 1): involved in, IDA PMID:12729461; IDA PMID:17182651
- Cyba (cytochrome b-245 alpha chain): involved in, IMP PMID:15036821
- Egfr (epidermal growth factor receptor): involved in, IMP PMID:15486316
- Egr1 (early growth response 1): involved in, IMP PMID:23973488
- Ereg (epiregulin): involved in, IMP PMID:14570897; IDA PMID:9990076
- Fgf2 (fibroblast growth factor 2): involved in, IMP PMID:9854551
- Flt1 (Fms related receptor tyrosine kinase 1): involved in, IDA PMID:12062723
- Gsk3b (glycogen synthase kinase 3 beta): involved in, IMP PMID:21557011
- Hdac1 (histone deacetylase 1): involved in, IGI with UniProtKB:P31240 (occurs in smooth muscle cell of the pulmonary artery; part of cellular response to platelet-derived growth factor stimulus) PMID:28867608
- Hdac4 (histone deacetylase 4): involved in, IMP PMID:24166750
- Hif1a (hypoxia inducible factor 1 subunit alpha): involved in, IMP PMID:16489407
- Hmgcr (3-hydroxy-3-methylglutaryl-CoA reductase): involved in, IMP PMID:18413661
- Igf1r (insulin-like growth factor 1 receptor): involved in, IMP PMID:21854769
- Il13 (interleukin 13): involved in, IDA PMID:20045483
- Il18 (interleukin 18): involved in, IMP PMID:22636674; ISO
- Irak1 (interleukin-1 receptor-associated kinase 1): involved in, IMP PMID:15890643
- Irak4 (interleukin-1 receptor-associated kinase 4): involved in, IMP PMID:15890643
- Itga2 (integrin subunit alpha 2): involved in, IMP PMID:19239475
- Itgb3 (integrin subunit beta 3): involved in, IMP PMID:19723557
- Jun (Jun proto-oncogene, AP-1 transcription factor subunit): involved in, IDA PMID:11571252
- Kcnn4 (potassium calcium-activated channel subfamily N member 4): involved in, IMP PMID:24312257
- Mnat1 (MNAT1 component of CDK activating kinase): involved in, IMP PMID:10026172
- Mtor (mechanistic target of rapamycin kinase): involved in, IMP PMID:19589861
- Myb (MYB proto-oncogene, transcription factor): involved in, IMP PMID:8665409
- Myc (MYC proto-oncogene, bHLH transcription factor): involved in, IMP PMID:8113414
- Myd88 (MYD88, innate immune signal transduction adaptor): involved in, IMP PMID:15890643
- Nampt (nicotinamide phosphoribosyltransferase): involved in, IMP PMID:18952695
- Nox1 (NADPH oxidase 1): involved in, IMP PMID:10485709
- Npy5r (neuropeptide Y receptor Y5): involved in, IMP PMID:12710532
- Orc1 (origin recognition complex, subunit 1): involved in, IMP PMID:18499104
- Pde4d (phosphodiesterase 4D): involved in, IMP PMID:21776361
- Pdgfb (platelet derived growth factor subunit B): involved in, IMP PMID:17449016; ISS (part of cellular response to platelet-derived growth factor stimulus; occurs in smooth muscle cell of the pulmonary artery); IEA; ISO
- Pdgfd (platelet derived growth factor D): involved in, IDA PMID:15752751
- Phb1 (prohibitin 1): involved in, IMP PMID:32173312
- Pik3ca (phosphatidylinositol-4,5-bisphosphate 3-kinase, catalytic subunit alpha): involved in, IMP PMID:25908763
- Prkca (protein kinase C, alpha): involved in, IMP PMID:17908462
- Ptafr (platelet-activating factor receptor): involved in, IMP PMID:8216700
- Ptgs2 (prostaglandin-endoperoxide synthase 2): involved in, IMP PMID:17645304
- Ptk2 (protein tyrosine kinase 2): involved in, IMP PMID:15208331
- Rab5a (RAB5A, member RAS oncogene family): involved in, IMP PMID:21125971
- Rab5al1 (Rab5a, member RAS oncogene family-like 1): involved in, IMP PMID:21125971
- Rbpj (recombination signal binding protein for immunoglobulin kappa J region): involved in, IMP PMID:15247148
- Rps6kb1 (ribosomal protein S6 kinase B1): involved in, IMP PMID:16148030
- S1pr1 (sphingosine-1-phosphate receptor 1): involved in, IDA PMID:11557736
- Shc1 (SHC adaptor protein 1): involved in, IMP PMID:12837289
- Skp2 (S-phase kinase associated protein 2): involved in, IMP PMID:19878790
- Stat1 (signal transducer and activator of transcription 1): involved in, IMP PMID:17293493
- Stat4 (signal transducer and activator of transcription 4): involved in, IMP PMID:17293493
- Stat5b (signal transducer and activator of transcription 5B): involved in, IMP PMID:16527988
- Sulf1 (sulfatase 1): involved in, ISS
- Tgfbr2 (transforming growth factor, beta receptor 2): involved in, IMP PMID:11178962
- Tgm2 (transglutaminase 2): involved in, IDA PMID:14970202
- Traf6 (TNF receptor associated factor 6): involved in, IMP PMID:15890643
- Vegfa (vascular endothelial growth factor A): involved in, IMP PMID:14693680
- Zfp143 (zinc finger protein 143): involved in, IMP PMID:21352097

Genes annotated directly: involved in, ISO (11):
- Pik3r1 (phosphoinositide-3-kinase regulatory subunit 1)
- Notch3 (notch receptor 3)
- Serpinf2 (serpin family F member 2)
- Il6 (interleukin 6)
- Bmp4 (bone morphogenetic protein 4)
- Cdh13 (cadherin 13)
- Il6r (interleukin 6 receptor)
- Igf1 (insulin-like growth factor 1)
- Akt1 (AKT serine/threonine kinase 1)
- Ccl5 (C-C motif chemokine ligand 5)
- Hmox1 (heme oxygenase 1)

Genes annotated directly: involved in, IEA; ISO (7):
Elane, Foxp1, Tgfb1, Hbegf, Thbs1, Edn1, Tnf

Genes annotated directly: acts upstream of or within, ISO (4):
- Tlr4 (toll-like receptor 4)
- Calcrl (calcitonin receptor like receptor)
- Smpd3 (sphingomyelin phosphodiesterase 3)
- Mmp2 (matrix metallopeptidase 2)

Genes annotated directly: involved in, ISS; ISO (4):
- Hes5 (hes family bHLH transcription factor 5)
- Id2 (inhibitor of DNA binding 2)
- Nr4a3 (nuclear receptor subfamily 4, group A, member 3)
- Pdgfrb (platelet derived growth factor receptor beta)

Further genes annotated to more specific terms (53):
- Mir17 (microRNA 17)
- Jak2 (Janus kinase 2)
- Tert (telomerase reverse transcriptase)
- Dnmt1 (DNA methyltransferase 1)
- Mir301a (microRNA 301a)
- Mfn2 (mitofusin 2)
- Grk2 (G protein-coupled receptor kinase 2)
- P2ry6 (pyrimidinergic receptor P2Y6)
- Gnai3 (G protein subunit alpha i3)
- Fgfr2 (fibroblast growth factor receptor 2)
- Igfbp5 (insulin-like growth factor binding protein 5)
- Rgcc (regulator of cell cycle)
- Map3k7 (mitogen activated protein kinase kinase kinase 7)
- Ppargc1a (PPARG coactivator 1 alpha)
- Mdm2 (MDM2 proto-oncogene)
- Mir499a (microRNA 499a)
- Bmpr1a (bone morphogenetic protein receptor type 1A)
- Ddr2 (discoidin domain receptor tyrosine kinase 2)
- Gnai2 (G protein subunit alpha i2)
- Camk2d (calcium/calmodulin-dependent protein kinase II delta)
- Mef2d (myocyte enhancer factor 2D)
- Nqo2 (N-ribosyldihydronicotinamide:quinone dehydrogenase 2)
- Gja1 (gap junction protein, alpha 1)
- Mir27b (microRNA 27b)
- Mir27a (microRNA 27a)
- Mir222 (microRNA 222)
- Pak1 (p21 (RAC1) activated kinase 1)
- Mir130a (microRNA 130a)
- Foxj2 (forkhead box J2)
- Ern1 (endoplasmic reticulum to nucleus signaling 1)
- Mir125a (microRNA 125a)
- Map3k5 (mitogen-activated protein kinase kinase kinase 5)
- Ldlrap1 (low density lipoprotein receptor adaptor protein 1)
- Src (SRC proto-oncogene, non-receptor tyrosine kinase)
- Mir221 (microRNA 221)
- Mmp9 (matrix metallopeptidase 9)
- Fgf9 (fibroblast growth factor 9)
- Mir214 (microRNA 214)
- Mir21 (microRNA 21)
- Mir26a1 (microRNA 26a-1)
- Mir20a (microRNA 20a)
- Adamts1 (ADAM metallopeptidase with thrombospondin type 1 motif, 1)
- Hpgd (15-hydroxyprostaglandin dehydrogenase)
- Mir106a (microRNA 106a)
- Mir135b (microRNA 135b)
- Xbp1 (X-box binding protein 1)
- Ddx39b (DExD-box helicase 39B)
- Htr1b (5-hydroxytryptamine receptor 1B)
- Mir146a (microRNA 146a)
- Poldip2 (DNA polymerase delta interacting protein 2)
- Mir208a (microRNA 208a)
- Mir448 (microRNA 448)
- Agt (angiotensinogen)
